# TE15

Organism: Homo sapiens
Source: Harmonizome dataset CCLE Cell Line Gene Expression Profiles
Set type: cell line
Association: gene-cell line associations by differential expression of gene across cell lines
Measurement: gene expression by microarray

Human esophageal squamous cell carcinoma cell line. (BRENDA Tissue and Enzyme Source Ontology, BTO_0004598)

High expression (197):
POLD3, P2RY2, C2CD3, PHYHD1, KHDC1L, TDRD5, ADGRF4, H1-1, USH1G, SACK1C, MRPL48, MORN3, HLA-G, DLK2, FGFBP1, KRT4, COA4, ACER3, SMC6, SOHLH1, XRRA1, ANKRD2, NUP54, LY6D, CTSV,
KRABD1, NDUFS6, SOX15, RAD23B, OGFOD3, MIR31HG, TK1, KRT6C, CDCA3, ZNF503-AS1, TNNI2, PADI3, TSKU, ST6GALNAC1, IRX4, THOC7, EPHA6, FAT2, BORA, ITGB4, ACTL7A, CLNS1A, C1orf116, ST6GALNAC2, SLC39A2,
BNC1, CYSRT1, JMJD7, PITPNM3, SLC25A18, EFCAB11, SNX12, TBC1D2, RNF169, ARF3, PPP1R1C, CCN6, SNAPC5, CCDC190, INTS4, PAPOLA, MRPS7, AHNAK2, NDFIP2, AJUBA, KRT14, GARIN3, IL36RN, MAB21L3, USP25,
GPRIN2, ZNF883, JAG2, GPR39, RAB6A, ZNF488, WNT10A, DMAC2L, NSUN2, BLCAP, BTBD16, HES5, TNK1, A2ML1, PAX9, EXOC3L4, ZNF114, TEF, KRT13, AP1S3, NUP37, RASAL2, EIF4A3, SRP68, SYT8,
FOXE1, CAST, NKAIN3, PCBD2, MGAT5B, SECTM1, MAP4K5, NXN, SYT15, SDR42E1, ANAPC15, SCGB1A1, RHOBTB3, TIGD2, RSF1, TSGA10IP, TAPBPL, KRT5, RAPGEF3, SYNGR4, CALML5, SLC48A1, GJB5, WDR73, CHURC1,
TMOD3, KCTD11, MRPL38, PHYHIP, HPSE, GBP6, PTBP3, AGAP11, M1AP, AFAP1L2, OVOL2, SLC1A3, BRIX1, ANKUB1, ALG8, COQ3, TMIE, CKM, MICALL1, FKBP3, NRG1, CASQ2, TSPAN1, BICD2, PYDC1,
RAET1E, FCF1, PSCA, GTF2A1, DOCK9, NTN1, TMEM185A, RIT2, KLK5, PHF5A, VTI1B, TMEM267, TRIP4, KLK9, MNAT1, COL17A1, DDX53, PIK3C2G, MRPL21, KCP, SLC2A9, CT83, CLXN, SLC16A5, KRT6A,
NARS2, MRPL58, APTX, TRIM32, HAUS2, NAA35, FYB1, ALOX12P2, UVRAG, TP53AIP1, SLC16A2, SACK1B, NUDT14, FAM24A, BMAL2, CAPZA3, AFAP1-AS1, CST9L, ORMDL2, PTHLH, PPP2R2B, NOP9

Low expression (252):
RPLP2 ZNF784 WBP2NL ATP6V1E2 GPR83 IL33 BCORL1 FIMP1 DNAI3 SERPINA12 RHOQ ERICH5 NPPC D2HGDH ODAM TACR3 CIMIP2B PPP1R1A TECPR1 ZNF385D ITGAV LRFN1 APBA3 CCDC136 FGF10
PCYOX1L ITK ZFTRAF1 PPM1D SNX27 RABGEF1 FAM66C BRD7P3 PRR23E TIA1 KANSL3 LOC100507291 URB1 KLHL24 ZNF814 LOC284788 INTS3 HS1BP3 TRPC7 FRY-AS1 SLC45A3 LIN37 CYLC2 UGT2B17 AMIGO3
MTMR4 HINT2 TRAPPC6A HSDL1 KCTD13 CHST12 PSORS1C2 ARIH2OS MADD MXD4 BICRA ZNF438 LOC100130700 PIM2 CIAO1 TBC1D24 YPEL2 ADAMTS18 GSK3A SLC9A9 LAG3 IGHV3-73 PAQR6 FANCF CYP4Z2P
SCN8A TDRD9 SLC9C2 NISCH RPIA LRRC18 ST3GAL2 SHISA8 TXLNGY DNAJB9 KCNV2 BEAN1 LOC286178 FCRL4 HEPACAM CCDC160 ERFE SNHG9 PAK6-AS1 ERLEC1 ISL1 PPP2R5B KCNA4 SSR4P1 DENND4B
TMEM150A TAAR9 CAMK2A VSX1 MTHFR LOC100130705 KRTAP3-3 MMP21 COG1 INSC ACADSB NPY2R LSS PP2D1 DPY19L3 AGPAT1 AGBL3 ZNF654 GNA14 RBP2 LOC100506526 ACAA2 HAR1A MAP1LC3B CDKN2A-AS1
ANKRD23 PPIEL RRM2B NKX3-2 SLC25A53 SIRT1 KIAA0513 POLR3A LINC01816 SULT2A1 PCSK2 AP2A2 CITED1 SGCA ZKSCAN3 CNIH3 VPS8 BARHL1 YJU2B ST6GAL2 NSD1 CDR1 CCDC38 TMEM161A GALR2
BTBD17 HRCT1 ZNF250 RSPH9 C16orf95 IMPA1 OVGP1 C1QTNF4 DLG2 USP9Y TXLNB LOC100507462 CCDC71L TRHDE TIMM10B VWCE GPR84 SUPT7L TTC36 ASGR2 CCDC102A LIN28B ERN1 ACAT1 PF4
CGGBP1 ADAMTS13 LOC100506358 LOC100289098 GIGYF1 ZNF835 ABI3 ANKRD33 ADAM32 LOC643072 SUFU PPP3R1 PLA2G2F FGL2 MYPOP LPIN1 PREB IQSEC1 GATD1 FAM53A CECR2 MYOM1 CNPPD1 NOX4 TYMP
CDH11 PDE11A CEP68 AMBN TEX19 TP53INP1 AKAP17A UMODL1-AS1 ZNF221 XPC DIXDC1 SGSM1 COL6A3 PP12719 SLC6A1 DDAH2 MAGEB3 VPREB1 PCP4 MRGPRG-AS1 UBE2QL1 PPP1R2C BAZ2B WDR31 FKBP7
COX7A2L OR52D1 ZNF182 ACSM1 STK25 TP53I11 ASB1 STMN2 SOX5 FLYWCH2 LINC00458 KALRN SALL3 ATG4B ABCC12 FCRL1 DYNLRB2 ZSWIM8 ENTHD1 CYTH2 NOS3 SNRNP27 SGCE SCT LOC100506107
LRP3 CSPG5
